19235837-Table1
Homo sapiens, Harmonizome dataset GeneSigDB Published Gene Signatures

Study: PMID:19235837
Link: http://genesigdb.org/genesigdb/signaturedetail.jsp?signatureId=19235837-Table1
Set type: PubMedID
Association: gene-PubMedID associations by PubMedID of publication reporting gene signature
Measurement: association by data aggregation

Genes (13):
TCF7 EDN3 AXIN2 CTNNB1 FZD7 SP5 WIF1 FZD10 TBX3 DVL2 JAG1 NOTUM DKK4
